CLK2 (CDC like kinase 2)
Homo sapiens, KEA3, HIPPIE library

Content: binding partners from HIPPIE

Interacting proteins (91):
LNX1, PSME3, TRA2A, PPHLN1, CLK2, ZNF394, SON, ATRIP, FANCM, PRP4K, NCOA5, GMCL1, HNRNPM, BCLAF1, HSP90AB1, ZC3H18, CLK1, ZNF30, SRSF12, PKP2, ZNF473, SRPK2, HERC2, TOPBP1, HSP90AA1,
ECE1, SNIP1, PRPF38A, BRCA1, ZC3H14, KLHL2, FIP1L1, SRRT, TNPO3, MDK, LUZP4, SRRM1, RBM39, SRSF10, CPSF7, CPSF2, SNRNP70, U2AF2, ZNF638, SNRPN, RBBP6, HUWE1, UBL5, PABPC1, DDX5,
LUC7L, CPSF4, GSPT2, EED, CLASRP, HNRNPL, AKT1, ELAVL2, CPSF1, THRAP3, YWHAG, ACIN1, MRPL4, U2AF1, GPATCH8, FAAP24, RNPS1, ZCCHC8, APOBEC3D, EPB41L2, SDCBP, ZNF263, NKTR, ATR, REPIN1,
SETD2, WDR33, CASC3, UBE2I, ZRSR2, RBM7, LUC7L2, SRSF8, CLK3, PNN, PTPN1, RSBN1L, ZNF398, HNRNPF, CDX1, JPH4
